positive regulation of CAMKK-AMPK signaling cascade (GO:1905291)
Mus musculus, miEAA, GO Annotations indirect mature

microRNAs (1):
- mmu-miR-34a-5p
